Organism: Homo sapiens
Source: Harmonizome dataset DISEASES Text-mining Gene-Disease Association Evidence Scores
Set type: disease
Association: gene-disease associations from automated text-mining of biomedical literature
Measurement: association by text-mining

Genes (142):
PRNP SCN2A MSMB SCRG1 PRND LARS1 RPSA HSPA13 SERF1B SERF1A SSBP1 ENTPD5 RABEPK HECTD2 ZBTB38 MAFF ERC1 ACTR10 PIGQ RNASE1 MRC2 GFAP LTBR C21orf91 FYN
LRFN5 PADI2 DNAJC3 GPC1 MAPRE3 IGHV3-30 MTMR7 CHAT SYT5 NGF RASA2 PVALB CPNE8 CAPN6 MRPL13 MAP2 GLG1 TRIM15 ADAM10 TRIM10 MGRN1 OAZ2 CCT6A AHSP STMN2
TRIM26 FTL FTH1 YWHAB ENO2 ZFX MAP4 MT2A CASP3 CTSS ZFY SDC2 MYRF FLOT1 BAX SYP H1-0 MARK4 DERA CAVIN2 NBPF10 ATRN DPYSL2 LAMB1 OPRD1
GLUL ST3GAL5 CALB1 PID1 GFI1 ALB NAPA NPY2R HSF1 HSPA8 PRNT PLG GUSB CHRNA6 TTR CYP3A4 PRDX6 PLK3 PEA15 ADAM17 SP8 EIF2AK2 FEN1 CLU CHN1
CPLX2 MGAT4C IL1B HSPH1 VSNL1 PRPF3 CTSC CNTFR HSPA4 TF CNTN3 CAMK2A YWHAH YWHAG CHD4 TPPP GAD2 CTSD GANC OAZ1 FLOT2 MAPT TLR9 APP RBFOX3
PLD1 NPAS2 SP6 SERPINA6 GCNT4 C1QB NEFH HSF4 APCS ENGASE HCN2 CREB1 MRC1 CST3 LTB LTA CA10

Gene set: scrapie
